Phenotype: pharyngeal arch 7
Species: Danio rerio
Database: ZFIN single-gene phenotypes, by affected structure or process
Identifier: ZFA:0001610
Synonyms: branchial arch 5; gill arch 5; visceral arch 7
Parent terms: is a pharyngeal arch 3-7
Child terms with annotated genes: pharyngeal arch 7 skeleton (100)
Aspect: zebrafish anatomy

Genes whose perturbation gives this phenotype (5):
- ccn2a (cellular communication network factor 2a): (absence of anatomical entity) AB + MO4-ccn2a ZDB-PUB-241018-11
- dio3b (iodothyronine deiodinase 3b): (increased amount) WT + MO1-dio3b ZDB-PUB-121205-29
- smad5 (SMAD family member 5): (absent) smad5<b1100/b1100>; y1Tg ZDB-PUB-140429-9
- smarca4a (SWI/SNF related BAF chromatin remodeling complex subunit ATPase 4a): (absent) smarca4a<s481/s481> ZDB-PUB-151111-3
- thraa (thyroid hormone receptor alpha a): (decreased amount) WT + MO2-thraa ZDB-PUB-121205-29

Further genes annotated to more specific terms (100):
- acvr2aa (activin A receptor type 2Aa)
- acvr2ba (activin A receptor type 2Ba)
- atp2b1a (ATPase plasma membrane Ca2+ transporting 1a)
- axin1 (axin 1)
- barx1 (BARX homeobox 1)
- cdc16 (cell division cycle 16 homolog (S. cerevisiae))
- cdh2 (cadherin 2, type 1, N-cadherin (neuronal))
- chd7 (chromodomain helicase DNA binding protein 7)
- clcn7 (Cl-/H+ antiporter 7)
- col11a2 (collagen, type XI, alpha 2)
- csf1ra (colony stimulating factor 1 receptor, a)
- csf1rb (colony stimulating factor 1 receptor, b)
- dlx3b (distal-less homeobox 3b)
- dmrt2b (doublesex and mab-3 related transcription factor 2b)
- dul
- eda (ectodysplasin A)
- edar (ectodysplasin A receptor)
- edn1 (endothelin 1)
- ext2 (exostosin glycosyltransferase 2)
- extl3 (exostosin like glycosyltransferase 3)
- fgf8a (fibroblast growth factor 8a)
- fosab (Fos proto-oncogene, AP-1 transcription factor subunit b)
- foxi1 (forkhead box i1)
- ftt
- gli1 (GLI family zinc finger 1)
- gli2a (GLI family zinc finger 2a)
- gpc4 (glypican 4)
- hes4 (hes family bHLH transcription factor 4)
- hmgcrb (3-hydroxy-3-methylglutaryl-CoA reductase b)
- ihha (Indian hedgehog signaling molecule a)
- ikbkb (inhibitor of nuclear factor kappa B kinase subunit beta)
- kat2a (lysine acetyltransferase 2A)
- kat2b (lysine acetyltransferase 2B)
- lef1 (lymphoid enhancer binding factor 1)
- mafbb (v-maf avian musculoaponeurotic fibrosarcoma oncogene homolog Bb)
- mars1 (methionyl-tRNA synthetase 1)
- mecom (MDS1 and EVI1 complex locus)
- med14 (mediator complex subunit 14)
- nucleolin (nucleolin multifunctional protein)
- panx3 (pannexin 3)
- pax9 (paired box 9)
- pio
- pitx2 (paired-like homeodomain 2)
- pknox1.2 (pbx/knotted 1 homeobox 1.2)
- pold1 (polymerase (DNA directed), delta 1, catalytic subunit)
- polr1c (RNA polymerase I and III subunit C)
- polr1d (RNA polymerase I and III subunit D)
- prdm16 (PR domain containing 16)
- prdm1a (PR domain containing 1a, with ZNF domain)
- prkci (protein kinase C, iota)
- ptch2 (patched 2)
- rerea (arginine-glutamic acid dipeptide (RE) repeats a)
- rfc2 (replication factor C (activator 1) 2)
- rfc5 (replication factor C (activator 1) 5)
- ric1 (RIC1 homolog, RAB6A GEF complex partner 1)
- rmrp
- rspo2 (R-spondin 2)
- rspo3 (R-spondin 3)
- scpp5 (secretory calcium-binding phosphoprotein 5)
- ser
- shoc2 (SHOC2 leucine rich repeat scaffold protein)
- slc10a7 (solute carrier family 10 member 7)
- slc35b2 (solute carrier family 35 member B2)
- smarcal1 (SWI/SNF related, matrix associated, actin dependent regulator of chromatin, subfamily a-like 1)
- smoc2 (SPARC related modular calcium binding 2)
- sox9a (SRY-box transcription factor 9a)
- sox9b (SRY-box transcription factor 9b)
- sp7 (Sp7 transcription factor)
- ssuh2rs1 (ssu-2 homolog, related sequence 1)
- tfap2a (transcription factor AP-2 alpha)
- tgfb3 (transforming growth factor, beta 3)
- trrap (transformation/transcription domain-associated protein)
- unm_t301394
- unm_t30458
- unm_tc294a
- unm_tg239a
- unm_tg279
- unm_th9
- unm_tj229g
- unm_tm102e
- unm_tm42d
- unm_tm88e
- unm_tm9d
- unm_tn14
- unm_tn20c
- unm_tp230
- unm_tp46
- unm_tq235b
- unm_tt227c
- unm_tw4
- unm_ty17b
- unm_ty224
- unm_ty5
- unm_ty7c
- uxs1 (UDP-glucuronate decarboxylase 1)
- vps4b (vacuolar protein sorting 4 homolog B)
- wls (Wnt ligand secretion mediator)
- wnt10a (wingless-type MMTV integration site family, member 10a)
- wnt5b (wingless-type MMTV integration site family, member 5b)
- wnt9a (wingless-type MMTV integration site family, member 9A)
